Organism: Homo sapiens
Source: ChEA3 tissue library, osteoblast
Content: genes co-expressed with the factor in samples of this tissue

Co-expressed genes (300):
ZNF746 EEPD1 TCF4 DNMT3A TIGD2 FOXO3 MPZL1 SBNO2 CLUHP3 NINL PTK7 GRAMD4 TECPR2 TRIM35 KIF26B DGCR2 YPEL4 SLC2A10 B3GNT9 PTPRS PSMD10P3 AP5B1 ARID1B KCNJ2 AR
SLC7A5P2 SNX27 SLC35F6 BRF1 STAT3 KPNA6 CTBP1 PIK3R1 PGM5 TXLNA POR CASTOR2 TMT1A TBC1D16 CLDN23 CYP7B1 DENND2B ZFP41 ZBED1 TBKBP1 C1RL RETREG3 CTDP1 STEAP2 LDB1
MAVS STAT5A RP11-288H12.3 RUNX1T1 KLF15 TGFBR3 SH3BP2 RP11-574F21.3 GJD3 TWIST1 KANSL1 PRICKLE2 SPIDR AC011295.1 OBSL1 PLEKHM2 PTPRU KLHL36 NDN FBXO31 TIGD5 TPST1 CYP2T1P LBH SNX18
ARID3A DHRS3 ADGRA2 STK11 H6PD AVIL EPHX2 DAPK2 RIN2 BRD1 IL1R1 PDXK TRANK1 S1PR2 FUT8 ARSD SHOX IRS1 RAP2B MAU2 MAN1A1 TSNARE1 TNRC18 FRAS1 KANK1
GOLGA3 MTHFR FBXO21 KRABD3 RREB1 PRR5 RHOBTB3 LAMA4 CROCCP2 COL27A1 ZNF282 RBM15B EHD3 HMGB3P2 ASB13 GSTT1 OBSCN RP11-175B9.2 RP11-78F17.3 MEIS1 HERC2 MXRA8 SOCS1 ZNF775 RP11-353H3.1
BMF ACVRL1 SHC3 PHKG1 IRAK3 CEBPD IGSF10 EVC2 KIAA1614 SALL1 H2BC6 SHROOM3 ADCY3 MITF LENG9 ITPKC MAP3K12 SMPDL3A PTK2B SLC26A6 FGF23 CEBPB MAP3K4 SSH2 TMEM79
INSR ZHX3 ZBTB7A C4BPAP2 HIP1R RAF1P1 NFIA CCDC71L PNPLA6 PPP1R9B LRIG3 NYNRIN AC234582.2 COL16A1 S1PR3 DIAPH2 SLC9A9 OSBPL5 EPHB6 TMEM140 RELL1 SOD2 COL7A1 ZFP91-CNTF ZNF324B
RP11-235E17.2 WEE1 GNAI1 UBE4B MBL1P DAB1 FOXF1 FAM20A ADAMTS9 IRS2 EHMT1 SCN1A MEIS3P1 SLC16A5 RNF213 NADK MTRNR2L3 CFAP126 MAOA ITPKB F10 ZBTB16 EEF1A1P3 RPL7P11 SLC35E2B
EDNRB MEGF8 AC007679.4 SLC22A17 RP11-162P23.2 TCIM ACSL1 SZT2 CYP27A1 ALDH1A1 AMFR RP11-467J12.3 NFATC4 RETREG2 MORN1 NABP1 FRAT1 ZNF710 LY75-CD302 FBLN1 SYPL2 ADM TWIST2 SIM1 RIPOR3
IRF2BP2 PTCH1 SOD3 CCDC102A ISL2 TBX3 POM121L7P EVA1C TTC7A CLASP1 ZNF519P3 GUSBP4 PISD CYP19A1 IL17RA CBX6 GREM1 PHETA1 RASL11A XPC TNFSF13B SULT1C2 COL24A1 IER5L CH17-472G23.4
AC114755.3 TNFAIP2 CP OLFM4 ANO4 CDIPT HPSE2 IL6ST WDR81 MID1IP1 TMEM80 SIX5 TBX5 GLUL ADAM33 MTATP6P13 RAB3D TBX4 PLEKHA6 FOXF2 MAML3 DIDO1 ADH1B TMEM64 CEMIP
H2BC21 ZDHHC7 ABCA1 SCAP IFT140 NUTM2B BRINP2 FBLN2 PPARG FBXL14 OSR2 POM121L1P CARMIL1 CAPN10 LINC02572 LZTS2 DYRK1A PCDH8P1 BCL6 MASP1 STAT2 DRAM1 RGCC RP11-296A18.5 ALG12

Transcription factor: ZNF516 (zinc finger protein 516)
